# SOX5 (SRY-box transcription factor 5)

Organism: Homo sapiens
Source: ChEA3 tissue library, muscle
Content: genes co-expressed with the factor in samples of this tissue

Co-expressed genes (300):
RANBP17, DSG3, RP11-3L10.2, TMPRSS11E, PLEKHA5, MAGI2, STXBP5L, CTTNBP2, ARID2, PCDHA10, SERPINB13, SBF2, ZNF292, NF1, SMAD2, SPECC1, WNK3, ZC3H14, POU2F1, QRSL1P1, DMXL2, GRM8, AGO3, SSBP2, SPINK5,
EPB41L4A, MINAR1, BRWD3, PLD1, RNF152, PRLR, USP6NL, ZNF124, NIPBL, SLC5A12, TMEM215, PABPC4L, MBD5, SERPINB5, PPP2R2B, MBNL3, ZNF660, RP11-275A14.1, PARP8, MLLT10, DKK2, GRK3, DNAH14, SERPINB3, KRT84,
ASXL3, RP11-15P13.1, RP11-533K9.3, DICER1, PHACTR3, N4BP2, IFNW1, MAGI3, GJB7, ALMS1, HACE1, VPS13B, SLITRK6, ROBO2, INTS6, VPS54, NSD3, BRAF, ARHGAP5, RFX3, RUNX1T1, PIAS1, RNF217, KMT2A, ZNF451,
ZNF611, DDHD1, SACK1B, AGPAT4, AAK1, FAM135A, PIK3C3, RCAN3, PRDM5, ZNF8, KIAA0825, GJB6, CFL1P1, NHSL2, PHIP, TJP1, POFUT3, ARAP2, PPHLN1, AKAP5, ELMO1, GARNL3, MAML3, REST, RP3-425C14.7,
PLCXD2, FLVCR1, BPTF, MAP3K1, RSF1, CNOT2, SLC16A7, KATNAL2, FBXL20, THSD7A, DGKH, FAM117B, HDAC1P2, S100PBP, PDE3B, ADGRV1, UTRN, TSHZ2, SPICE1, ZNF521, PPFIA2, SHPRH, KLF8, EFCAB13, GCSAML,
DSC1, ABCA12, NFAT5, NCBP3, CC2D2A, GPR183, CBL, FZD3, TIGD1, GDAP2, RP11-226E21.4, MMS22L, MCOLN3, NSUN7, PPIP5K2, ATAD2B, SYDE2, LCORL, PDS5B, DNAH10, ALG9, EMSY, PTPRG, CA5B, OR13K1P,
STXBP4, NOVA1, ANKRD36B, TSPAN19, MKLN1, ZBTB37, DIP2B, TGFBR3, ECM1P2, TBCK, LRIG2, RGS1, RP11-453N18.1, BAZ2B, SENP1, MCM9, TMED8, MAK, GOLGA2P5, NPAT, CCSER1, NOTCH2NLA, MALT1, KIAA1958, SRSF12,
HIVEP1, GLCCI1, MPZL2, SERPINA10, WFDC1, CBX5, ZMYM2, NAALAD2, ACSS3, STRBP, CSRNP3, ITSN1, CDKL5, RP11-138C24.2, KRT6A, FER, ZBTB34, CHMP1B2P, TLL1, NPAP1, RP11-646I6.3, ERC1, PEAK1, TMPRSS11D, SCAND3P1,
ADAM28, TMEM161B, RP11-10G15.4, TANC2, SSXP10, WDR49, PBX1, POC1B, NAA11, DNM3, RABGAP1L, GRHL2, ARHGAP42, ANKEF1, ZNF426, MON2, DNAH6, ZNF154, TET2, YES1P1, WDFY3, PRR14L, RP11-656G20.1, NOPCHAP1, TRDMT1,
PUS7L, POU5F2, LCLAT1, SHOC1, RP11-124L9.2, GNAI1, GPR63, KIF21A, ZNF43, FLT1, ATF7IP, CACNA1D, FGFR2, TPM3P9, TACR1, KRT6C, TENM3, KMT2E, AP000705.8, TPM3P1, TTC34, DPY19L2P2, GRIP1, FGD6, SKIL,
TAS2R63P, HELB, ZNF675, OCLN, RSPRY1, TRIM33, IRAK1BP1, RASGRP1, AFDN, RP11-9J18.1, SP1, RGS13, ZNF445, LRCH3, TMEM106B, ZNF121, ZNF382, GOLGA2P11, DLG2, IGFL2, ZNF254, CCDC83, FMO5, POLI, PAPOLG,
IRF6, ENPP7P8, ATXN2, ZNF812P, ATXN3, ALG10B, FCRL3, ZNF780A, ZNF347, ERVFRD-1, FABP2, DLGAP1, DMTF1, DOK6, ETV6, ARHGAP28, DISC1, ETNK1, INTU, RPAP2, TSKU, SIN3A, PHF3, UBQLN3, WFDC11
